BAALC (Homo sapiens): relations recorded in curated interaction databases

BAALC interacts with AGTR1 (IntAct/BioGRID) [PMID 28298427]; AP1G1 (BioGRID) [PMID 26050649]; ATP1B3 (BioGRID) [PMID 26050649]; ATXN1 (IntAct/BioGRID) [PMID 23275563]; CHD1L (BioGRID) [PMID 26050649]; CHEK2 (IntAct/BioGRID) [PMID 25640309]; CINP (BioGRID) [PMID 26050649]; KLF4 (BioGRID) [PMID 26050649]; MAP3K1 (BioGRID) [PMID 26050649]; MDFI (IntAct/BioGRID/HPRD) [PMID 16189514]; NAA10 (IntAct/BioGRID) [PMID 32296183]; NAA11 (IntAct/BioGRID) [PMID 32296183]; OSBPL1A (BioGRID) [PMID 26050649]; RNF2 (BioGRID) [PMID 26050649].